microRNA set: Myt1l
Species: Mus musculus
Database: miEAA, TransmiR Transcription factors precursor

microRNAs (5):
- mmu-mir-7007
- mmu-mir-101c
- mmu-mir-6984
- mmu-mir-5103
- mmu-mir-6236
